Spastic gait
Homo sapiens, DisGeNET, all sources

UMLS: C0231687
Class: Finding

Score 0.3 or more (4):
- L1CAM (L1 cell adhesion molecule)
- SOD1 (superoxide dismutase 1)
- MSL3 (MSL complex subunit 3)
- TTC19 (tetratricopeptide repeat domain 19)

Score 0.1 to 0.3 (58):
- ABCD1 (ATP binding cassette subfamily D member 1)
- APC (APC regulator of Wnt signaling pathway)
- KIF1A (kinesin family member 1A)
- CSF1R (colony stimulating factor 1 receptor)
- B4GALNT1 (beta-1,4-N-acetyl-galactosaminyltransferase 1)
- HSPD1 (heat shock protein family D (Hsp60) member 1)
- KCNA1 (potassium voltage-gated channel subfamily A member 1)
- KCNA4 (potassium voltage-gated channel subfamily A member 4)
- KIF5A (kinesin family member 5A)
- MECP2 (methyl-CpG binding protein 2)
- PLP1 (proteolipid protein 1)
- ALDH18A1 (aldehyde dehydrogenase 18 family member A1)
- RTN2 (reticulon 2)
- SPAST (spastin)
- SPG7 (SPG7 matrix AAA peptidase subunit, paraplegin)
- VAMP1 (vesicle associated membrane protein 1)
- VCP (valosin containing protein)
- CACNA1G (calcium voltage-gated channel subunit alpha1 G)
- USP8 (ubiquitin specific peptidase 8)
- SLC33A1 (solute carrier family 33 member 1)
- CYP7B1 (cytochrome P450 family 7 subfamily B member 1)
- KMT2B (lysine methyltransferase 2B)
- TECPR2 (tectonin beta-propeller repeat containing 2)
- WASHC5 (WASH complex subunit 5)
- AP5Z1 (adaptor related protein complex 5 subunit zeta 1)
- SLC25A15 (solute carrier family 25 member 15)
- ERLIN1 (ER lipid raft associated 1)
- ERLIN2 (ER lipid raft associated 2)
- CCT5 (chaperonin containing TCP1 subunit 5)
- NT5C2 (5'-nucleotidase, cytosolic II)
- SPART (spartin)
- DDHD2 (DDHD domain containing 2)
- ZFYVE26 (zinc finger FYVE-type containing 26)
- DSTYK (dual serine/threonine and tyrosine protein kinase)
- BSCL2 (BSCL2 lipid droplet biogenesis associated, seipin)
- ATL1 (atlastin GTPase 1)
- REEP2 (receptor accessory protein 2)
- ZFR (zinc finger RNA binding protein)
- MSTO1 (misato mitochondrial distribution and morphology regulator 1)
- ATAD3A (ATPase family AAA domain containing 3A)
- GJC2 (gap junction protein gamma 2)
- WDR48 (WD repeat domain 48)
- ALS2 (alsin Rho guanine nucleotide exchange factor ALS2)
- GBA2 (glucosylceramidase beta 2)
- REEP1 (receptor accessory protein 1)
- UBA5 (ubiquitin like modifier activating enzyme 5)
- L2HGDH (L-2-hydroxyglutarate dehydrogenase)
- PGAP1 (post-GPI attachment to proteins inositol deacylase 1)
- SPG11 (SPG11 vesicle trafficking associated, spatacsin)
- WDR26 (WD repeat domain 26)
- DDHD1 (DDHD domain containing 1)
- C19orf12 (chromosome 19 open reading frame 12)
- MFSD2A (MFSD2 lysolipid transporter A, lysophospholipid)
- CYP2U1 (cytochrome P450 family 2 subfamily U member 1)
- ZFYVE27 (zinc finger FYVE-type containing 27)
- NIPA1 (NIPA magnesium transporter 1)
- CPT1C (carnitine palmitoyltransferase 1C)
- ARSI (arylsulfatase family member I)
